# GO0042475 odontogenesis of dentin containing tooth

Organism: Rattus norvegicus
Source: miEAA, miRWalk GO mature

microRNAs (2):
- rno-miR-222-3p
- rno-miR-221-3p
